Organism: Candida parapsilosis CDC317
Source: Gene Ontology annotations
Aspect: biological process
Evidence codes: IEA electronic annotation

Genes annotated directly (2):
- HOG1 (mitogen-activated protein kinase): acts upstream of or within, IEA
- SWI4 (SBF complex DNA-binding subunit): acts upstream of or within, IEA

Further genes annotated to more specific terms (14):
- BUB1 (protein kinase)
- CDC28 (cyclin-dependent serine/threonine-protein kinase)
- CLB2 (B-type cyclin)
- CLN3 (cyclin)
- CPAR2_406290 (serine/threonine protein kinase)
- IPL1 (aurora kinase)
- MAD2 (spindle checkpoint protein)
- MEC1 (protein kinase)
- PDE1 (3',5'-cyclic-nucleotide phosphodiesterase PDE1)
- RAD53 (serine/threonine/tyrosine protein kinase)
- SHA3 (putative serine/threonine protein kinase)
- TEL1 (DNA-binding protein kinase)
- TOR1 (phosphatidylinositol kinase-related protein kinase)
- YPT31 (Rab family GTPase)

GO term: regulation of meiotic cell cycle
Any process that modulates the rate or extent of progression through the meiotic cell cycle.
Identifier: GO:0051445
Synonyms: meiotic cell cycle modulation; meiotic cell cycle regulation; modulation of meiotic cell cycle progression; regulation of meiotic cell cycle progression; regulation of progression through meiotic cell cycle
Parent terms: is a regulation of cell cycle; is a regulation of reproductive process
Regulates: regulates meiotic cell cycle
Child terms with annotated genes: regulation of sexual sporulation (2); regulation of meiotic nuclear division (4); positive regulation of meiotic cell cycle (2); negative regulation of meiotic cell cycle (7); regulation of cell cycle switching, mitotic to meiotic cell cycle (4); regulation of initiation of premeiotic DNA replication (4)
